GO term: leucine-tRNA ligase activity
Species: Sus scrofa
Database: Gene Ontology annotations
Description: Catalysis of the reaction: leucine + ATP + tRNA(Leu) = AMP + diphosphate + 2 H+ + Leu-tRNA(Leu).
Identifier: GO:0004823
Synonyms: leucyl-tRNA synthetase activity
Parent terms: is a aminoacyl-tRNA ligase activity
Aspect: molecular function
Evidence codes: IBA biological aspect of ancestor; IEA electronic annotation

Genes annotated directly (2):
- LARS2 (leucyl-tRNA synthetase 2, mitochondrial): enables, IEA; IBA
- LARS1 (leucyl-tRNA synthetase 1): enables, IEA; IBA
